Organism: Candida dubliniensis CD36
Source: Gene Ontology annotations
Aspect: molecular function
Evidence codes: IEA electronic annotation

Genes annotated directly: enables, IEA (4):
CD36_86310, CD36_86140, CD36_51470, CCP1

Further genes annotated to more specific terms (10):
PRX1, GPX1, TRP99, DOT5, CD36_60860, GPX3, AHP2, GPX2, GTT11, GTT13

GO term: peroxidase activity
Catalysis of the reaction: a reduced substrate + ROOH = an oxidized substrate + ROH + H2O.
Identifier: GO:0004601
Synonyms: peroxidase reaction
Parent terms: is a antioxidant activity; is a oxidoreductase activity, acting on peroxide as acceptor
Child terms with annotated genes: glutathione peroxidase activity (6); peroxiredoxin activity (7)
